Kinase: PTK2B (protein tyrosine kinase 2 beta)
Organism: Homo sapiens
Source: KEA3, HIPPIE library
Content: binding partners from HIPPIE

Interacting proteins (100):
ALG2 ARHGAP21 ARHGAP5 ASAP1 ASAP2 BCAR1 CBL CBLB CCR5 CD2AP CRK CRKL CXCR4 DCC DLG3 DLG4 DLGAP3 DNM1 DOCK8 EFS EGFR ERBB2 ERBB3 EWSR1 FGFR2
FGFR3 FLT1 FYN GIT1 GNA13 GP1BB GP6 GRB2 GRIN2A GSN HCK HSP90AA1 HSP90AB1 IL7R ITGB2 ITGB3 JAK1 JAK2 JAK3 KCNA2 KDR LCK LPXN LYN MAP3K4
MAPT MATK MBD2 MCAM MYD88 MYH2 NEDD4 NEDD4L NEDD9 NPHP1 NPHP4 PDCD6IP PDPK1 PIK3R1 PITPNM1 PITPNM2 PITPNM3 PPP2R2B PRKCD PRKCG PTEN PTK2 PTK2B PTPN11 PTPN12
PTPN6 PXN RAC2 RASA1 RB1CC1 RHOU SH2D3C SH3KBP1 SHC1 SKAP2 SLC2A1 SNCA SOCS2 SOCS3 SORBS1 SORBS2 SRC STAP1 STAT3 SYK TGFB1I1 TLN1 TRAF4 VAV1 ZAP70
